Organism: Homo sapiens
Source: Probes & Drugs

Targets (7):
- HPGD (15-hydroxyprostaglandin dehydrogenase): biochemical pActivity 5.35
- HTT (huntingtin): biochemical pActivity 4.45
- KDM4E (lysine demethylase 4E): biochemical pActivity 4.55
- KMT2A (lysine methyltransferase 2A): biochemical pActivity 4.4
- MAPT (microtubule associated protein tau): biochemical pActivity 5.38
- MEN1 (menin 1): biochemical pActivity 4.4
- RECQL (RecQ like helicase): biochemical pActivity 5.85

Compound: PD228977
